microRNA set: positive regulation of mast cell activation by Fc-epsilon receptor signaling pathway (GO:0038097)
Species: Homo sapiens
Database: miEAA, GO Annotations indirect mature

microRNAs (29):
- hsa-miR-10b-5p
- hsa-miR-124-3p
- hsa-miR-196b-3p
- hsa-miR-19a-5p
- hsa-miR-19b-1-5p
- hsa-miR-19b-2-5p
- hsa-miR-2052
- hsa-miR-20a-3p
- hsa-miR-26b-5p
- hsa-miR-3154
- hsa-miR-369-5p
- hsa-miR-4659a-5p
- hsa-miR-4659b-5p
- hsa-miR-4747-5p
- hsa-miR-4776-3p
- hsa-miR-4777-3p
- hsa-miR-5196-5p
- hsa-miR-5590-5p
- hsa-miR-5701
- hsa-miR-6079
- hsa-miR-638
- hsa-miR-654-3p
- hsa-miR-671-5p
- hsa-miR-6728-3p
- hsa-miR-6819-3p
- hsa-miR-6828-5p
- hsa-miR-6877-3p
- hsa-miR-7515
- hsa-miR-9500
